GOCC_NADPH_OXIDASE_COMPLEX
Mus musculus, MSigDB 2026.2.Mm, GO cellular component

NADPH oxidase complex

Exact source: GO:0043020

Members (16):
Duox2, Ncf4, Nox1, Duox1, Duoxa2, Noxo1, Rac2, Cybb, Ncf2, Cyba, Duoxa1, Rac1, Ncf1, Nox4, Nox3, Noxa1
